Organism: Homo sapiens
Source: ChEA3 tissue library, circulatory
Content: genes co-expressed with the factor in samples of this tissue

Co-expressed genes (300):
ZNF282 ZNF653 RNF31 ZNF768 LRSAM1 ESS2 TOP3B HGS PWWP2B ZNF775 IRF2BP1 CACTIN XAB2 ARMC5 BCAR1 VPS37D NFKBIL1 DAPK3 GALE RGS19 TBKBP1 CARD10 TPRN TMEM102 INTS5
PEX10 BORCS6 ELMO3 ZNF524 ZBTB42 ETNK2 ZNF512B DGKZ PPP1R37 ZNF696 HSF1 PIAS4 ZNF598 GET4 ZNF581 FAAP100 SCRIB SLC9A5 SELENOO MAPK12 TEPSIN MOB2 FBXL19 UBTD1 FSD1
AKAP8L TBC1D22A CCDC85B RHBDD3 ZBTB17 ZNF574 EGFL7 EPHA2 STRN4 ZNF628 SNAPC4 CTB-50L17.10 SLX9 ATG4B CDC34 ZNF316 OVCA2 RABEP2 ENKD1 TRMT1 PKN1 CAPN10 SPINDOC EDC4 ZBTB48
TAF6L LRRC14 PRKAR1B CTDP1 ZNF837 INPP5E RAPGEFL1 FRS3 NADK GFER HDAC10 CAPN15 TNIP2 AP5Z1 WDR24 POLRMT PAOX TPGS1 CBARP CPSF1 CPTP FNDC11 TCEA2 GIT1 RHPN1
LTB4R2 RNF166 C1orf35 RNF40 PPP1R26 E4F1 DEAF1 ARRDC1 CLDN15 REPIN1 ZNF446 OGFR FBXL14 APBB1 BBC3 MTCH1 HEXIM2 UCKL1 ARHGAP39 DHX34 HS1BP3 TMEM86B TUT1 RAC3 TRABD
GALK1 REXO4 TAB1 TXNRD2 ZNHIT2 ANAPC2 FZR1 RPUSD1 PEX14 SIPA1 TRIM47 TSSC4 MED16 HGFAC CHMP6 SIRT6 DCAF15 MEN1 NEURL4 ZGLP1 VPS9D1 MRPL38 TAFAZZIN CCDC188 ZFTRAF1
SLC4A11 GPS1 CDC37 METTL25B LYL1 SAMD10 ZFYVE19 PPP4C ELAC2 GAS2L1 CEP131 ZNF787 FCSK MACROD1 AXIN1 SIN3B BRPF1 BRF1 PPP1R35 LEMD2 PRKD2 PGAP6 ATXN7L3 FAM53A TOR4A
ZNF74 RITA1 GTF2F1 FBXW9 PNPLA6 TSNARE1 SHARPIN UBE2J2 TDRD10 DBNDD1 ZC3H3 SHISA5 SOX15 PPCDC ALKBH4 GOLGA8H CEL ELL3 NDOR1 PATZ1 BCAN FLII SGTA SLC45A3 RASIP1
CLASRP HYAL3 CCDC106 ORAI1 TSC2 URAHP ADAT3 TMEM121 NECTIN2 SH2D3C SDCBP2 EFNA3 FAM171A2 VILL CHKB-CPT1B UNC45A STK25 MON1A ST6GALNAC4 SH3GL1P3 CORO1B OGFOD2 SLC12A9 DNM2 NUBP2
XKR8 GMEB2 RBM10 BAHD1 TBC1D10B MVB12A INPP5K TMEM115 SART1 NELFB TIGD5 ZNF79 PLCH2 TARBP2 DUS1L LRRC45 B3GALT6 ESRRA RBM38 SEMA6B SNORC FDXR COL18A1 MAP2K2 ST3GAL3
MAPK11 ARMC7 LMTK1 BCAT2 MTG1 MCRIP1 HPCAL1 DHX30 CCDC154 RBCK1 ANKRD13B NTHL1 SSBP4 CLCN7 GDPD3 GNB1L CACNG6 SPATA2L ADPRS CTXN1 NPLOC4 CERS1 NME3 PDLIM4 OXLD1
PHOSPHO1 COMT DNAAF5 E2F4 PLEKHM2 WDR25 GORASP1 DUSP8P5 CCDC71 DECR2 CCDC183 STK11 ZNF335 WDR18 PPAN-P2RY11 MTA1 UCN ASB6 SMURF2P1 KPTN UNC93B1 QRICH2 HID1 GMIP VARS2

Transcription factor: ZNF205 (zinc finger protein 205)
